Organism: Homo sapiens
Source: Harmonizome dataset GO Molecular Function Annotations
Set type: molecular function
Association: gene-molecular function associations from curated gene annotations
Measurement: association by literature curation

Genes (7):
- SLC9A8 (solute carrier family 9 member A8)
- SLC24A4 (solute carrier family 24 member 4)
- SLC24A3 (solute carrier family 24 member 3)
- SLC24A1 (solute carrier family 24 member 1)
- SLC24A5 (solute carrier family 24 member 5)
- SLC24A2 (solute carrier family 24 member 2)
- SLC9A7 (solute carrier family 9 member A7)

Gene list: potassium ion antiporter activity
Catalysis of the active transport of a potassium ion across a membrane by a mechanism whereby two or more species are transported in opposite directions in a tightly coupled process not directly linked to a form of energy other than chemiosmotic energy. (Gene Ontology, GO_0022821)
Link: http://amigo.geneontology.org/amigo/term/GO:0022821
